Organism: Homo sapiens
Source: Gene Ontology annotations
Aspect: biological process
Evidence codes: IEA electronic annotation; ISS sequence or structural similarity

Genes annotated directly (1):
- FFAR4 (free fatty acid receptor 4): involved in, ISS; IEA

GO term: negative regulation of somatostatin secretion
Any process that decreases the rate, frequency, extent of the regulated release of somatostatin from secretory granules in the D cells of the pancreas.
Identifier: GO:0090275
Parent terms: is a regulation of somatostatin secretion; is a negative regulation of peptide hormone secretion
Regulates: negatively regulates somatostatin secretion
